Organism: Mus musculus
Source: miEAA, GO Annotations indirect mature

microRNAs (15):
mmu-miR-1192, mmu-miR-124-3p, mmu-miR-188-3p, mmu-miR-297b-3p, mmu-miR-3057-3p, mmu-miR-466a-3p, mmu-miR-466d-3p, mmu-miR-466e-3p, mmu-miR-466l-3p, mmu-miR-466n-3p, mmu-miR-467g, mmu-miR-494-3p, mmu-miR-495-3p, mmu-miR-669f-3p, mmu-miR-669m-3p

microRNA set: cytoplasmic sequestering of NF-kappaB (GO:0007253)
